hereditary angioedema
Xenopus tropicalis, Alliance of Genome Resources disease annotations

An angioedema that is characterized by recurrent episodes of severe swelling of the skin and mucous membranes.

Identifier: DOID:14735
Synonyms: HAE; HANE; hereditary angioedemas; hereditary angioneurotic edema; hereditary angioneurotic edemas
Parent terms: is a autosomal dominant disease; is a angioedema
Child terms with annotated genes: hereditary angioedema 3 (1)
Evidence codes: IEA electronic annotation

Associated genes (8):
- f12 (coagulation factor 12 (Hageman factor)): implicated via orthology, IEA based on F12 (Hsa) | marker via orthology, IEA based on F12 (Hsa)
- f7 (coagulation factor 7 (serum prothrombin conversion accelerator)): marker via orthology, IEA based on F7 (Hsa)
- f2 (coagulation factor II, thrombin): marker via orthology, IEA based on F2 (Hsa)
- angpt1 (angiopoietin 1): implicated via orthology, IEA based on ANGPT1 (Hsa)
- myof (myoferlin, gene 1): implicated via orthology, IEA based on MYOF (Hsa)
- kng1 (kininogen 1): implicated via orthology, IEA based on KNG1 (Hsa)
- plg (plasminogen): implicated via orthology, IEA based on PLG (Hsa)
- hs3st6 (heparan sulfate-glucosamine 3-sulfotransferase 6): implicated via orthology, IEA based on HS3ST6 (Hsa)
